positive regulation of protein import into nucleus
Drosophila melanogaster, Gene Ontology annotations

Any process that activates or increases the frequency, rate or extent of movement of proteins from the cytoplasm into the nucleus.

Identifier: GO:0042307
Synonyms: positive regulation of protein import into cell nucleus; positive regulation of protein transport from cytoplasm to nucleus; positive regulation of protein-nucleus import; up regulation of protein import into nucleus; up-regulation of protein import into nucleus; upregulation of protein import into nucleus
Parent terms: is a regulation of protein import into nucleus; is a positive regulation of nucleocytoplasmic transport; is a positive regulation of intracellular protein transport; is a positive regulation of protein localization to nucleus
Regulates: positively regulates protein import into nucleus
Aspect: biological process
Evidence codes: IGI genetic interaction; IMP mutant phenotype

Genes annotated directly (4):
- Nup154 (Nucleoporin 154kD): involved in, IMP (has input Mad; has input Med) PMID:21696798
- p53 (p53): involved in, IMP (has input foxo) PMID:17686972
- rempA (reduced mechanoreceptor potential A): involved in, IGI with Klp64D PMID:30546012
- Klp64D (Kinesin-like protein at 64D): involved in, IMP PMID:30546012
